# regulation of phospholipid biosynthetic process (GO:0071071)

Organism: Danio rerio
Source: FishEnrichr library GO Biological Process GeneRIF
Set type: genes linked to the term through PubMed papers that mention both

Genes (11):
gpx4b, lrh1, enpp2, lpar2b, lpar3, gna11a, gpx4a, opn4a, apoba, anxa3a, pip5k1aa
